abnormal response to novelty
Mus musculus, Mouse Genome Informatics, Mammalian Phenotype annotations of single-gene genotypes

alteration in amount of exploration/investigation of a novel object, situation or environment

Identifier: MP:0003107
Parent terms: is a abnormal emotion/affect behavior
Child terms with annotated genes: abnormal response to new environment (666); abnormal response to novel object (85); abnormal response to novel odor (10); abnormal response to social novelty (51)
Further genes annotated only to more specific terms: 740

Genes whose perturbation gives this phenotype (26):
- Ap1s2 (adaptor-related protein complex 1, sigma 2 subunit): Ap1s2<tm1Pschu>/Ap1s2<tm1Pschu> PMID:20203623
- Arf4 (ARF GTPase 4): Arf4<Gt(CSH658)Byg>/Arf4<+> PMID:23050017
- Baiap3 (BAI1-associated protein 3): Baiap3<tm1Smwk>/Baiap3<tm1Smwk> PMID:23698091
- Cdh23 (cadherin related 23 (otocadherin)): Cdh23<v>/Cdh23<v> PMID:5955164
- Chrnb2 (cholinergic receptor nicotinic beta 2 subunit): Chrnb2<tm1Jpc>/Chrnb2<tm1Jpc> PMID:12876201
- Dolk (dolichol kinase): Dolk<tm1Lex>/Dolk<+>
- Eef2k (eukaryotic elongation factor-2 kinase): Eef2k<tm1Agry>/Eef2k<tm1Agry> PMID:30838762
- Elfn1 (leucine rich repeat and fibronectin type III, extracellular 1): Elfn1<tm1.1Jaru>/Elfn1<tm1.1Jaru> PMID:25047565
- Espn (espin): Espn<je>/Espn<je> PMID:5955164
- Fmr1 (fragile X messenger ribonucleoprotein 1): Fmr1<tm1Cgr>/Y PMID:21364941
- Hipk2 (homeodomain interacting protein kinase 2): Hipk2<tm1Ejh>/Hipk2<tm1Ejh> PMID:17159989
- Htr5a (5-hydroxytryptamine (serotonin) receptor 5A): Htr5a<tm1Rhn>/Htr5a<tm1Rhn> PMID:10197537
- Il1rapl1 (interleukin 1 receptor accessory protein-like 1): Il1rapl1<tm1.1Hesk>/Il1rapl1<tm1.1Hesk> PMID:30838762
- Iqsec2 (IQ motif and Sec7 domain 2): Iqsec2<em1Alev>/Iqsec2<em1Alev> PMID:30842726
- Lrtm2 (leucine-rich repeats and transmembrane domains 2): Lrtm2<tm1.1Jaru>/Lrtm2<tm1.1Jaru> PMID:35615067
- Mecp2 (methyl CpG binding protein 2): Mecp2<tm1.1Meg>/Y PMID:21982370
- Nat8l (N-acetyltransferase 8-like): Nat8l<tm1Atni>/Nat8l<tm1Atni> PMID:22940080
- Nexmif (neurite extension and migration factor): Nexmif<tm1(KOMP)Wtsi>/Y PMID:31704787
- Npas3 (neuronal PAS domain protein 3): Npas3<tm1Ewb>/Npas3<tm1Ewb> PMID:16190882
- Ophn1 (oligophrenin 1): Ophn1<tm1Bill>/Y PMID:17728457
- Serpini1 (serine (or cysteine) peptidase inhibitor, clade I, member 1): Serpini1<tm1Dpw>/Serpini1<tm1Dpw> PMID:12837630
- Shank2 (SH3 and multiple ankyrin repeat domains 2): Shank2<tm1.1Tmb>/Shank2<tm1.1Tmb> PMID:22699619
- Shank3 (SH3 and multiple ankyrin repeat domains 3): Shank3<tm1.1Geno>/Shank3<tm1.1Geno> PMID:30838762; Shank3<tm1.1Pfw>/Shank3<tm1.1Pfw> PMID:24259569; Shank3<tm1d(KOMP)Mbp>/Shank3<tm1d(KOMP)Mbp> PMID:25852484
- Slc18a2 (solute carrier family 18 (vesicular monoamine), member 2): Slc18a2<tm2Kmo>/Slc18a2<tm2Kmo> PMID:19553450
- Tmem59 (transmembrane protein 59): Tmem59<tm1.1Tqw>/Tmem59<tm1.1Tqw> PMID:28058580
- Tusc2 (tumor suppressor 2, mitochondrial calcium regulator): Tusc2<tm1Avi>/Tusc2<tm1Avi> PMID:28351997
